microRNA set: Viral carcinogenesis
Species: Homo sapiens
Database: miEAA, miRPathDB KEGG mature

microRNAs (143):
- hsa-miR-324-3p
- hsa-miR-892b
- hsa-miR-9-3p
- hsa-miR-208b-3p
- hsa-miR-4758-5p
- hsa-miR-4524b-5p
- hsa-miR-6834-5p
- hsa-miR-380-5p
- hsa-miR-1306-3p
- hsa-miR-138-5p
- hsa-miR-1255a
- hsa-miR-34a-5p
- hsa-miR-22-3p
- hsa-miR-541-5p
- hsa-miR-125a-5p
- hsa-miR-646
- hsa-miR-182-3p
- hsa-miR-563
- hsa-miR-296-3p
- hsa-miR-214-3p
- hsa-miR-5591-3p
- hsa-miR-3617-5p
- hsa-miR-203a-5p
- hsa-miR-152-3p
- hsa-miR-598-3p
- hsa-miR-622
- hsa-miR-92a-3p
- hsa-miR-488-5p
- hsa-miR-6075
- hsa-miR-4507
- hsa-miR-760
- hsa-miR-503-3p
- hsa-miR-323a-3p
- hsa-miR-98-5p
- hsa-miR-503-5p
- hsa-miR-30a-5p
- hsa-miR-365a-3p
- hsa-miR-30a-3p
- hsa-miR-574-3p
- hsa-miR-126-3p
- hsa-miR-4512
- hsa-miR-449a
- hsa-miR-381-3p
- hsa-miR-223-3p
- hsa-miR-182-5p
- hsa-miR-146a-5p
- hsa-miR-4527
- hsa-miR-23b-3p
- hsa-miR-6074
- hsa-miR-193a-3p
- hsa-miR-19a-3p
- hsa-miR-221-3p
- hsa-miR-29c-3p
- hsa-miR-601
- hsa-miR-193b-3p
- hsa-miR-663a
- hsa-miR-374c-3p
- hsa-miR-16-5p
- hsa-miR-106a-5p
- hsa-miR-216b-5p
- hsa-miR-6822-3p
- hsa-miR-429
- hsa-miR-4643
- hsa-miR-200c-3p
- hsa-miR-363-3p
- hsa-miR-224-5p
- hsa-miR-378a-3p
- hsa-miR-198
- hsa-miR-6841-5p
- hsa-miR-196a-5p
- hsa-miR-200a-3p
- hsa-miR-4789-3p
- hsa-miR-6838-5p
- hsa-miR-32-5p
- hsa-miR-206
- hsa-miR-450a-2-3p
- hsa-miR-1238-5p
- hsa-miR-6503-5p
- hsa-miR-125b-5p
- hsa-miR-5572
- hsa-miR-638
- hsa-miR-424-5p
- hsa-miR-550a-3p
- hsa-miR-95-3p
- hsa-let-7a-5p
- hsa-miR-8078
- hsa-miR-196b-5p
- hsa-miR-4304
- hsa-miR-300
- hsa-miR-26a-5p
- hsa-miR-5693
- hsa-miR-185-5p
- hsa-miR-1199-3p
- hsa-miR-2054
- hsa-miR-448
- hsa-miR-8057
- hsa-miR-1255b-5p
- hsa-miR-615-3p
- hsa-miR-585-3p
- hsa-miR-92a-1-5p
- hsa-miR-892a
- hsa-miR-18b-3p
- hsa-miR-143-3p
- hsa-miR-423-5p
- hsa-miR-4734
- hsa-miR-29a-3p
- hsa-miR-6802-5p
- hsa-miR-3115
- hsa-miR-4789-5p
- hsa-miR-15b-5p
- hsa-miR-146a-3p
- hsa-miR-200b-3p
- hsa-miR-28-5p
- hsa-miR-4524a-5p
- hsa-miR-603
- hsa-miR-145-5p
- hsa-miR-934
- hsa-miR-6810-5p
- hsa-miR-17-5p
- hsa-miR-497-5p
- hsa-miR-148a-3p
- hsa-miR-3940-5p
- hsa-miR-935
- hsa-miR-30c-5p
- hsa-miR-4720-3p
- hsa-miR-203a-3p
- hsa-miR-10b-3p
- hsa-miR-30e-3p
- hsa-miR-450b-3p
- hsa-miR-6839-3p
- hsa-miR-34b-5p
- hsa-miR-6728-5p
- hsa-miR-4766-5p
- hsa-miR-4750-3p
- hsa-miR-708-5p
- hsa-miR-200c-5p
- hsa-miR-15a-5p
- hsa-miR-641
- hsa-miR-1276
- hsa-miR-195-5p
- hsa-miR-29b-3p
- hsa-miR-25-3p
- hsa-miR-96-5p
